Gene list: regulation of B cell differentiation
Species: Homo sapiens
Database: Harmonizome dataset GO Biological Process Annotations 2023
Description: Any process that modulates the frequency, rate or extent of B cell differentiation. (Gene Ontology, GO_0045577)
Link: http://amigo.geneontology.org/amigo/term/GO_0045577
Set type: biological process
Association: gene-biological process associations from curated gene annotations
Measurement: association by literature curation

Genes (20):
- BTK (Bruton tyrosine kinase)
- CD27 (CD27 molecule)
- FCRL3 (Fc receptor like 3)
- ID2 (inhibitor of DNA binding 2)
- IKZF3 (IKAROS family zinc finger 3)
- IL4I1 (interleukin 4 induced 1)
- INHA (inhibin subunit alpha)
- INHBA (inhibin subunit beta A)
- INPP5D (inositol polyphosphate-5-phosphatase D)
- MMP14 (matrix metallopeptidase 14)
- NCKAP1L (NCK associated protein 1 like)
- PPP2R3C (protein phosphatase 2 regulatory subunit B''gamma)
- SFRP1 (secreted frizzled related protein 1)
- SLAMF8 (SLAM family member 8)
- SPI1 (Spi-1 proto-oncogene)
- SYK (spleen associated tyrosine kinase)
- TLR9 (toll like receptor 9)
- XBP1 (X-box binding protein 1)
- ZFP36L1 (ZFP36 like 1 zinc finger CCCH-type)
- ZFP36L2 (ZFP36 like 2 zinc finger CCCH-type)
